Organism: Caenorhabditis elegans
Source: WormEnrichr library GO Molecular Function 2018
Set type: genes annotated to a Gene Ontology molecular function

Genes (75):
best-4, glc-1, lgc-53, best-15, lgc-58, lgc-46, best-21, lgc-43, glc-2, lgc-50, exl-1, sulp-6, lgc-52, ttyh-1, best-3, best-26, sulp-7, best-12, best-9, lgc-37, glc-3, acc-2, sulp-8, sulp-4, lgc-41,
best-2, best-17, avr-15, lgc-54, clh-5, lgc-42, lgc-56, best-6, clh-6, lgc-32, dat-1, best-5, glc-4, best-19, best-18, best-1, best-20, lgc-57, exc-4, best-8, lgc-39, best-10, best-14, sulp-5, best-16,
lgc-47, acc-1, avr-14, lgc-45, lgc-40, ooc-3, best-24, acc-4, best-13, sulp-1, lgc-48, lgc-49, sulp-3, lgc-44, sulp-2, lgc-51, C09B9.85, best-22, best-11, acc-3, best-25, mod-1, best-23, lgc-55, best-7

Gene list: chloride channel activity (GO:0005254)
